transition between fast and slow fiber
Macaca mulatta, Gene Ontology annotations

The process of conversion of fast-contracting muscle fibers to a slower character. This may involve slowing of contractile rate, slow myosin gene induction, increase in oxidative metabolic properties, altered electrophysiology and altered innervation. This process also regulates skeletal muscle adapatation.

Identifier: GO:0014883
Synonyms: transition between fast and slow fibre; transition fast-slow fiber; transition fast-slow fibre
Parent terms: is a regulation of skeletal muscle adaptation
Aspect: biological process
Evidence codes: IEA electronic annotation

Genes annotated directly (1):
- ACTN3 (actinin alpha 3): involved in, IEA
